Organism: Homo sapiens
Source: Harmonizome dataset Rummagene Transcription Factor Associations 2026
Set type: transcription factor
Association: gene-transcription factor associations from automated text-mining of biomedical literature
Measurement: association by text-mining

Genes (14):
- NFIX (nuclear factor I X)
- NFIB (nuclear factor I B)
- NFIA (nuclear factor I A)
- RORA (RAR related orphan receptor A)
- BATF (basic leucine zipper ATF-like transcription factor)
- FOXA1 (forkhead box A1)
- REST (RE1 silencing transcription factor)
- MEF2D (myocyte enhancer factor 2D)
- ZBTB33 (zinc finger and BTB domain containing 33)
- MEF2C (myocyte enhancer factor 2C)
- BCL3 (BCL3 transcription coactivator)
- ZNF652 (zinc finger protein 652)
- KLF4 (KLF transcription factor 4)
- PPARG (peroxisome proliferator activated receptor gamma)

Gene set: PMC12538139-cmh-2025-0159-Supplementary-Table-9.pdf-1-HNF1A_HNF1A
Study: PMC12538139
